# HCC1143 (part 1 of 2)

Organism: Homo sapiens
Source: Harmonizome dataset Heiser et al., PNAS, 2011 Cell Line Gene Expression Profiles
Set type: cell line
Association: gene-cell line associations by differential expression of gene across cell lines
Measurement: gene expression by microarray

disease: primary ductal carcinoma (Cell Line Ontology, CLO_0003630)

High expression (2029):
RALBP1, KRTAP3-1, SLC6A20, CYP24A1, PCDH19, CCL13, HELB, BRD4, TAFA4, NCAM1, AMDHD1, GPR17, DYRK2, LCK, RTP3, SPTB, CAND1, LGR5, CPSF6, INA, PRELP, AKAP8, NEXMIF, LIX1, FAABTP,
SIVA1, OSTN, OR7D2, GIPC3, LAT, TRAF3IP3, WIZ, RGS14, MN1, RUNX1, CSTF2, IRX1, BCL11B, NUP107, YEATS4, SAXO6, CYP26A1, CNOT2, AKAP8L, ZNF396, LCE1A, ARHGEF9, BRPF1, CDCA4, OPN1LW,
GRIP1, ZBTB39, UBE3A, HTR1D, NUDT14, CCT2, ZMYND11, MICAL3, HACL2, DAZAP1, NUMBL, BTNL9, ESS2, SPRR2F, CALB1, NFATC1, TRAF6, UBE2G2, RNASE1, ABCA13, GTPBP4, JMJD1C, TCF20, PACS2, TOB2,
WDR44, IRS2, ATF5, FZD7, JAG2, ANKRD12, CTDP1, ASAH2B, RAB12, LRIG3, PALS1, EPB41L4B, REEP3, CCDC134, LIPJ, POLE3, NOG, YWHAH, KLK14, NTF3, OGG1, RRP1B, KDR, SLC19A1, PLA2G7,
FBLN2, CIDEB, CDK5RAP1, PITRM1, SPIN4, LRRC30, NUP50, RBL1, PWP2, FAF1, LHX2, TOP3B, ANKRD10, DDTL, ASPHD2, BMP5, ZNF367, SUMO3, CYP1A1, MCM10, PTBP1, DEFA7P, CD180, NAPG, DCLRE1C,
VAPA, ESX1, RAB21, RAET1L, CA2, IGLV3-16, TYMS, ARHGAP28, HIRA, NMT1, HIGD1B, RUNX3, BMS1, SRRM1, SUPT3H, PLAGL2, RHBDF2, EP300, AZIN1, URB1, PDLIM2, DNAH17, ZC3H7B, MED6, ATP9B,
ZNF2, ZNF574, TXNL4A, OR1K1, TAOK3, PGAM2, RAP1B, RNF111, LAS1L, SMC5, ZNF33A, SMURF2, CHM, DGKE, WBP2NL, CA8, NR1D2, FAM90A1, ABO, PTPRB, WDR89, MCM5, DBF4B, DGCR8, FAM81A,
RTTN, MBP, QPCT, ELMOD1, ZNF26, GPC4, IGLV3-1, CDCA7, PRIM1, POLR1G, APOBEC3B, ZNRF3, ZNF333, PRAMEF2, USP25, LDLRAD3, IGLV5-52, MTHFD1, IGLV7-43, EWSR1, ABHD13, OXTR, TOX, TXNDC2, POFUT1,
SLC16A9, SMOC1, SNX12, ZNF18, ZNF526, UPRT, ZNF70, MAML1, SOCS6, NUP214, VPS4B, RPUSD3, ADORA2A, OR7A17, STAC, NFATC2, TRDMT1, RRP1, TMBIM4, LIMS2, DDX31, CEACAM1, AHCY, ACVR1C, VN1R5,
GJB2, ZNF271P, NRBF2, ARL10, CRYBB2, ITGAV, CYP7B1, CDR1, CDH19, CLN6, MMP7, APCDD1, ALPL, CNKSR2, AQP1, PHF24, MIA, FGFBP2, GLP1R, WIF1, VSNL1, TNF, RBM25, UPF2, LYPD1,
PTPN14, DPY19L2, BMP6, ADAMTS9, RTN4R, LGR6, BRMS1L, ZNF488, ADNP2, PAICS, HEYL, OR2A2, DEFB106A, UGT8, PNPO, SP2, FBXO10, BMP2, HMX2, LRAT, LAMC3, XRCC3, CWF19L2, RIPK4, LSM12,
PCTP, NOTCH3, TUBGCP5, ATRNL1, OBP2A, ITGA9, MMD, ABCB7, TIAM1, CACHD1, BNIP2, NF2, FIP1L1, NUDCD1, RSU1, CCDC93, DEFB129, NTN1, BCL2L13, FRAS1, SF3A1, DLX6, IGLV2-33, ESF1, LTO1,
USP44, FHL1, ING1, TAF1, RALY, TM4SF18, TAF3, PARG, EPHB1, ARHGEF7, PRRX2, DPY19L2P1, ASXL1, USP43, TFAM, NKRF, GSK3A, HIC2, PPFIA1, PRDM15, AKT1, ZWINT, RELB, SLC35F3, DEPDC5,
ADRB1, DDX51, HSPA14, HPS4, ZNF37A, ZNF248, BTBD6, GDA, TEF, ASAH2, SMCHD1, SOX9, MYH9, PPAT, TIPIN, CTDSPL2, ZNF22, EBF2, ZNF558, UNG, LOXL3, MCM3, ARRB2, POPDC1, TBX19,
TIAM2, TRIM32, ANKRD1, PTAR1, KLF10, BRF1, MAPRE2, ADAMTSL3, CSTF2T, SGSM1, MED15, ANKS6, TEX261, TAF1L, APOBEC3A, TRAF3, ZNF33B, NANOS2, MYO10, SNX1, C5, PCLAF, SF3B4, TLN2, H2BC26,
GTF3C5, PHF5A, SPRR2D, ZNF397, DNAH2, FAM76B, MAP4K5, ATAD5, HSP90AB4P, MIPOL1, PRKAB2, KLC3, TBC1D4, TOMM22, ERCC6, A3GALT2, MAPRE1, KIAA1191, FOXK2, NENF, KLK10, PPRC1, CPNE1, BCORL1, SOX6,
THEM4, TBC1D9B, RNASE12, GSN, ARID3B, IL27RA, PCNT, ZDHHC18, ASIP, ZNF318, ARHGAP5, GPSM3, RIOK3, ACTN4, CCNY, ROPN1, ADGRG5, ITGB2, TICAM1, FREM2, MAPK8, ZNF180, PLEKHG1, FCF1, FAM27E3,
ZNF236, NKX2-1, RPP38, ITCH, NOL8, DSC3, ALK, GNB1L, CCNP, WDR20, CCND1, PDZD8, LMNA, TCF12, MAPKAP1, SMC3, PRPF3, ABHD2, TPX2, RC3H2, ADAM10, A4GALT, CEP250, CDV3, ASB12,
ERCC6L, HDHD5, BRWD3, ZNF557, OR2T35, GEMIN4, SOX14, SUSD4, GTF2F2, ATF3, KIF4B, ANKRD18A, SLC66A2, PELI1, SPAG9, NOLC1, SMARCB1, HPRT1, OBP2B, CS, SLC5A1, TSSK2, L3MBTL4, TACR1, PROKR2,
MTMR7, ART3, GPATCH1, OR2F1, GFUS, MAMDC2, SLC25A5, MCAM, TAF9B, UNC5A, CRKL, MAPK1, ULBP3, ARHGAP21, MBOAT4, ZNF532, EFNB2, WASHC2C, PLSCR2, CSF2, RPRM, PLAUR, RANBP1, FANCM, ANKDD1A,
NDUFV2, REG3A, DRD5P1, SIRAL2, CHST9, SLC68A1, MTA1, POM121L2, UBTF, CHERP, ADAMTS15, UBAP2, TBC1D15, MCF2L2, KTN1, MED7, ZC3H15, DDX6, USP50, MYCN, HYAL1, SPINK9, THOC2, CDK5RAP3, CBX6,
NETO2, UFD1, ANKRD28, GPRIN1, DDX41, PXDNL, LIG4, PTHLH, USP36, THOC5, PPP4R1, CDC5L, DNMT1, PCSK6, BLM, BRCA2, ARHGAP42, LCN1, S100A11, KCNMB4, RIMS2, SORBS1, PRDM1, NAGS, WDR4,
ZNF621, TAS2R40, DPP8, DLL3, ULBP1, SRF, MED26, EN1, SLC25A17, ZNF619, UBE2L3, SOCS5, UTP18, KLHL34, PBX4, GJA3, DDX42, TP53, MALT1, AQP4, CHAF1B, TRIM25, EIF2S2, CXCL1, CUBN,
FAM124A, TMOD2, BTD, CHRAC1, GART, TPRXL, APIP, ATP6V1E1, PPIL4, DHX8, ILF2, CES3, LATS1, SLTM, TAS2R9, OPN1MW, CPM, ABI1, PTPN11, IL23A, ST8SIA1, NCOR1, CNKSR3, ZNF658B, BASP1,
FBXO7, SPRR2B, SMC2, CD209, LRRC3, NMS, PDGFB, NFX1, CSNK1G1, CMTM6, REXO1, KPNB1, SUPT16H, TRAM2, TSR1, ACTN1, LY75, HPSE, OR51H1, TFIP11, JAG1, RNASEH2B, MPHOSPH10, ATOH1, CEP152,
PHC1, WASHC2A, ATP5MKP1, MS4A1, SHROOM4, NFE2L1, SON, KIF5A, NFYA, SNTG2, RPP25, HS3ST3B1, PARD3, ACOXL, KHDRBS3, STOM, CXCL5, DRG1, PFKP, PTEN, SPATA21, CYP2S1, CHAF1A, SLFNL1, ALMS1,
ZNF239, DNAH5, THAP7, THBS3, SAV1, HS6ST2, TBCD, CNOT6, ZNF24, PRTFDC1, WASF2, BIRC2, TNFRSF10D, RBP1, TTLL5, TMOD1, SCGB3A2, JOSD1, NONO, PPP2R5C, OR2M2, CYBB, GCSH, OR10X1, KIF1A,
BAG5, SEH1L, TUBA4B, SERTAD2, HSD17B6, PALM2AKAP2, POLR3H, HSPB2, ALG2, CWF19L1, OR52L1, POU4F1, MTFMT, B3GLCT, SLC25A21, CD2AP, XK, TAFA3, CYB5R3, WDHD1, GNRHR2, CPNE2, WDR37, KRTAP1-5, MTHFD2,
SPTAN1, TRIP4, NPR1, DENR, ATXN10, NTRK3, TAF4B, MRPS21, SPRR2E, GJB6, IGF2BP1, NTRK2, PCDH11X, TTYH1, RNF38, GCNT7, RSRC2, HORMAD1, PCDH11Y, FRMPD4, IGLV5-37, STAG2, SLC71A3P, DONSON, TRBC1,
PARP6, SIN3B, GABRP, UHRF1, CDC27, SMU1, MFHAS1, ETS2, SHF, APOOL, S100A7P3, ETV4, TASP1, OR6K3, SPRR2A, TRIM44, DERL3, ZNF79, DNAJB7, DNAJC6, DPY19L2P2, CHD1L, LRRC8A, TLR1, COX11,
DEFB104A, MAP7D3, FGD6, LELP1, CD226, SLC11A1, CAPRIN1, TSPAN6, HDAC9, HEXIM1, ABR, SVIL, CD1B, NHLRC2, SET, EPC1, ZBED4, IL12RB2, NDUFV3, TOPORS, IL17RA, KBTBD6, BCL2L12, KRT74, KIF3B,
APOM, WNT7A, ZFP37, FUT1, CCDC97, DHX33, MUC16, COL18A1, GAN, METTL1, FOXD4L3, TP73, RNF151, TSPAN17, ATXN3, PCF11, TRNT1, LIN52, KRT6B, GADD45B, FXYD6, LEPR, HTR5A, FGF9, CUL2,
SF3B2, IGFBP7, UBR5, ZNF485, CCN3, PLEKHG3, TMEM108, PTTG1IP, IL7R, LIPF, STOX2, ZDHHC8, CPSF1, CHUK, LIPN, TOPBP1, PRKDC, MAGEB16, COIL, MDM2, RAG1, RASGRP1, FUT2, HUNK, NWD1,
NPAT, ATXN7L3, PES1, ICOSLG, LCA5, PRKRA, CENPP, TUBGCP3, MAP3K8, FRS2, PRAME, CDH2, FOXRED2, UTP14A, TMEM64, PLSCR4, SPRY2, TRIO, ZRANB1, PROX2, ETS1, ULBP2, LMX1A, YME1L1, USP12,
CBFA2T2, ZMIZ2, XPNPEP3, HS3ST1, FGF11, OR10G3, KNL1, FURIN, KRTAP12-2, NFE2L3, ELF4, KRTAP9-3, DEFB103A, TMEM184B, FNDC1, OVCH2, HELLS, SLC24A4, SLC44A1, XRCC6, FAM3C, CTNNB1, IGFBP3, SIX4, ZDBF2,
RAB8B, DMC1, GTPBP1, DNMT3B, PRLH, NALCN, ADSL, GPRIN2, ZNF473, SAMM50, HRNR, GPATCH8, KLF6, IGFBPL1, ERF, ADAM19, ZNF157, BIRC3, ZNF77, LCE2B, TAS2R5, NMNAT2, F2R, RPL39, NXF1,
AP2A1, HTR3D, KHSRP, CTNNBL1, CNTNAP3, ZBTB34, NSUN2, APOC1, IGLV3-27, ODF2, NUAK1, KSR2, ST6GALNAC5, ELP1, KAT14, OLA1, ACTR5, THBS1, VCL, EIF3D, NCAPH2, RECQL4, PPP1R14C, OR6B2, GOSR2,
PDGFD, RCAN2, MAP2K2, MEF2C, TREM2, DENND3, ZNF674, RNF138, WNT10A, EPS15L1, RBMX, RELCH, NEGR1, HS3ST5, DLX5, KIT, SIN3A, PSMD12, TAAR1, EHBP1, MYO9B, COL6A2, CRTC2, COL6A1, PXDN,
BYSL, MYBL1, RFLNB, AGRP, PFKFB2, TSSK4, HLA-DRB1, RNASE2, ALDH1A3, NUCB1, SORBS2, BCR, CLSPN, SHANK3, NT5C2, TMEM78, FAM90A25P, CBL, LY6K, ANP32B, TBX20, WNT7B, KRT14, EIF2S1, ACIN1,
KCNIP1, POLDIP3, SEPTIN4, SMAD6, UBE2D1, TGFB2, TIMM50, GTF2A1, SPANXN4, SLC10A1, GTF3C4, HMX3, SCNM1, PRSS33, S100A5, AP2B1, ZNF571, SEPHS1, CCDC124, ZNF462, IGLV9-49, SLC34A2, PITPNM2, HMGCLL1, OR2T6,
CBX1, OR4F5, CHD8, SLC35E3, REXO4, RBMS2, EDC3, RHPN2, MGA, RNF186, DOK1, PPTC7, TNP1, MARS1, PHF6, PCGF6, TOP1MT, ZBTB25, XPO4, OR2W5, SRP72, TRIM65, PEX26, GRK3, PLEKHA3,
ARID1B, NFAT5, RBM17, F13A1, AK5, ROPN1B, KRT33A, XCL2, NT5DC3, RBBP6, OR10H2, TJAP1, PHYHIPL, SLC39A3, GPRC5A, CCDC43, ALS2, ZNF589, HDAC5, GARRE1, PTPN2, FLG, DCLK1, OR2T5, ADARB1,
IFNAR1, ECM1, ZNF57, CCDC13, SLC35E1, OR4K5, SLC45A4, GPR176, SOCS2, FOSL1, IGLV3-22, ZNF354B, CDH11, RAB23, TEX28, IGKV2-24, TWSG1, RGS21, PRPF19, PRR7, SLN, TSLIG3B, MYO1E, STAM, HM13,
TRIM66, SLC10A5, EFEMP1, CAVIN3, WNK3, ZSCAN23, LAMA3, OR4C11, CD160, KLK6, KRTAP4-12, CUL4A, YY1AP1, POLR2B, NAP1L1, FBL, CDC50B, TRIP10, GON4L, OR10K1, NBPF7P, MYBL2, DCHS2, NPC1, KLF11,
PSMC4, CDK6, TNRC6B, DPPA5, NCOA4, AFDN, KRTAP4-4, PRKCQ, THRB, SLC32A1, NUP188, ARL9, AKR1C8, ZFP2, TINAG, MINDY2, CCDC88C, TIMELESS, CAMK4, EEF1D, LEFTY2, TBC1D22A, ZNF346, F2RL1, ZNF286A,
PDCD7, TLE1, TARS2, BARX2, CSTB, GRK5, MGAT1, PRR4, MRTFA, CMTM7, OR2T10, TBC1D2, WAC, ZNF365, TRMT5, NGDN, DSG2, MIS12, SDC2, TEX10, FANCC, SNRPD2, NUDT15, GDNF, ZFP30,
CIBAR1, PRMT5, TGFA, CNTNAP3B, DNAJA1, DNM3, ZNF507, NUDT5, OR10J3, ZWILCH, LRRC57, PKD2L2, CRYAB, KRTAP9-9, MYH16, LIMS1, PTK2, FOXJ2, KRTAP10-4, OR2H2, OPN5, LRRC37A2, BSPRY, NOTUM, DHX35,
OSBPL6, CCDC15, RBM18, CRK, TTYH2, ITGA4, MTF1, ZNF592, CYP11B2, FRMD1, TAGLN, A2ML1, NHSL1, NT5DC4, RFWD3, DSC2, GRIN1, ZC3H12B, H4C7, CHODL, KRT75, BACH2, KCNQ5, KCNQ1DN, HIVEP3,
PAG1, WDR62, RELA, GALNT17, CDC14B, FLT3, IGFL1, DNAH6, OR2S2, FRMD5, SLC71A2, PMAIP1, IPO7, VIM, SLC29A1, RPUSD2, FAM87B, KRT12, GRIN3B, MEOX1, NOL6, ZNF780A, OSR1, NUP35, ARHGAP27,
UGT2A1, ZNF267, FRMD4A, ARHGAP12, IFNAR2, PIN4, NIN, PSAPL1, ZCCHC7, MOGAT1, MCM4, CLOCK, EXO1, ABCF1, WIPF1, KRTAP9-2, ST13, IARS1, KRT17, CIT, DMRT2, CCDC137, CENPQ, ATP11A, PLAU,
E2F8, TMEM38B, PLEKHM1, MANBAL, SMAD3, IGLV7-46, TENT4B, SAP30BP, PPARA, KIAA1958, CHD4, SCNN1G, FLRT2, PFN1, RBM39, ZNF594, PKNOX1, XPO5, ZBTB35, QRICH2, DGKK, OR2T12, NOL11, C1GALT1C1, HSP90AA1,
GLS, SGMS1, TMEM123, MGAT4B, AGPS, SRD5A1, SLC45A1, TLR10, PRPF18, GRK6, GABRG3, PRPF8, FST, SYDE1, PTPRK, RAD9B, PCID2, MTRR, ATAD2, MIP, MRPS5, RTF1, POU6F1, ZNF749, CREM,
LAMP3, CNTROB, CYP4A11, IRX4, BTBD3, ZC3H12D, KATNAL1, GTF2A2, PIAS4, TSPAN2, KRT16, DRD5P2, TLCD4, LRRC59, CXADR, SCHIP1, STX19, CCAR1, IL18R1, CDK4, FOXD4, SCNN1B, KRTAP4-5, ANKH, ZNF438,
OR4K17, WNT5B, OR4C46, OPN1SW, CHMP4C, DISP1, BCL2L11, ZBTB5, ZNF317, MYADM, HCFC1, UACA, SLC24A5, DAAM2, PCGF5, POLR1D, AKT3, HMGA2, ARL5B, OR5H14, CA14, TNC, ADD2, OCA2, BOP1,
PRR11, TCF23, TUBA4A, CA11, TSEN34, CHIC1, BIK, KRT35, CSNK1E, KIF26A, MTMR12, OR2T4, RFPL3, ZIC5, PIK3AP1, GMFB, BAZ2A, CLTA, ITGB3, OR13C4, SHC4, LRRC37A, ZNF624, SUV39H2, DCHS1,
WDR76, AXL, SFMBT2, MCL1, EIF4A3, ZC3H3, EIF3J, PRELID1, TNFSF13B, GABRB2, DEFA3, UBE2S, POLR3F, RASSF4, ADAMTS3, CTTN, GAB4, DHX34, ELK1, MAP1S, TMEM185B, ALOX12B, CUL4B, EFTUD2, LARP4,
FADD, DEPDC7, GPR42, IGKC, IGKV4-1, DUSP10, DSG3, COL4A3, NAPSA, TSPAN18, BTBD7, RALGDS, MTMR11, TCHP, RAD18, P4HB, CLPTM1, FAM120A, SHC2, UPF3B, HECW1, INTS5, MRPL19, TRABD, LRTM2,
SLC35D3, ZNF74, ECE1, PHF19, IFNA7, ZNF287, KRR1, ZNF251, CEP68, TRIM28, KIF26B, TPM1, SH3GL3, ADGRL2, RGS1, PDCD2L, SLC3A1, MUC3A, SPIN1, CDC25A, GPR15, ECPAS, GAST, BARD1, NIPA1,
POLR3C, GINS1, GRIK2, POLE2, ALOX12, CEP295, CCDC3, SAE1, LCE1C, LHX9, KIF6, VENTXP7, ANKRD36, SYNE2, PITPNB, VCF1, PCNX3, FKBP15, KRT6C, CDRT15, EIF5, APOBEC3F, FCMR, SPRR1B, TMEM100,
MYL9, OPRK1, PVR, RBMX2, RUNX2, SCFD2, TUBA8, PGAM5, IL27, PRB1, CD244, ZNF699, GNRH1, CCL16, PRPSAP2, TMEM17, MBIP, OR2M1P, HAPLN3, TMCC2, RBP7, ATXN3L, RNF167, PRELID3A, C3,
EMP1, RANGAP1, MYO7B, QSOX2, TTC19, STRBP, TMUB2, UNC5C, DAZL, SLCO1B3, SNRPA, INPP5E, SPINK2, WIPF3, ARHGAP11A, HSD17B14, NCOA6, LDLRAD2, MYL2, TTLL12, NUP85, CCDC74B, AQP12B, MTUS1, SYCN,
MSN, TTBK1, C1QTNF1, XKR4, ZC3HAV1L, SENP3, ACTN3, EIF4ENIF1, POLE, OR4F15, SPIB, GRIP2, CCDC102B, LCE1D, TMED9, OR7C2, HMCN1, MELK, TOMM40, ISG20L2, MEMO1, MNAT1, H2AC20, OR10G9, STX11,
H3C14, LCE4A, LGMN, BRAP, NGEF, TRPC4, PLEKHG4, THOC3, WTIP, MTBP, S100A2, ADORA2B, TIMM23, TNFRSF21, SIM1, LIMS3, OR4A5, ATP1B1, OR7A10, CHRND, ZNF782, NDC80, EFNB3, CTSB, BMP8B,
KPNA2, CCT6A, DNAJC10, ZNF566, RTKN, TLCD3A, ZFP3, CEP55, TBC1D13, TAL2, CD44, TK1, TJP1, HLA-DRB5, NACA, SETD5, USP10, PAFAH1B1, SNAPC1, IFNGR2, SULF2, IGLV1-50, OR2M7, YES1, OR11H1,
ABLIM2, DEFB119, DBNDD2, BUD13, FCRL5, CBX7, RGS10, SLC28A3, OR4Q3, MASTL, GJA8, AQP12A, ZNF629, NCOA5, TTLL4, CPN1, BRD7, TM6SF1, ETV6, ACOT7, FBXO5, JCHAIN, CYP4A22, NCKAP1, PTGER4,
GPR155, GLS2, KRT42P, RNMT, ATP10A, TPST2, ZNF638, CD109, PSMF1, TNFSF9, KRTAP10-6, MAB21L2, E2F2, OAT, SULT1C3, TREML2, ESAM, CYP2A6, TRIM29, ARF6, TRIM43, THG1L, GGA3, S100G, APBA1,
KRTAP10-2, IL17A, CAMSAP1, ENPP4, ADGRF1, TNFRSF19, PNO1, IGHG4, DKC1, SH2D2A, IGLV1-51, EPB41L2, SNX6, PMM1, PTGR3, TIPE2, PLA2G2F, AKAP13, PSMD4, COL10A1, BIRC5, GOLGA4, GLCE, PTPDC1, P3H2,
EPRS1, PLA2G2E, RLN3, IRF6, COX7B, PAPOLA, PKP1, HMGN1, CDC16, OR10A4, RAN, CHORDC1, PMP22, SEC14L4, ANKRD26, DZIP1, CCDC91, SFXN1, UGCG, MYEOV, ENTR1, DIS3, ACMSD, SERPINB7, RPS19BP1
